Organism: Mus musculus
Source: Mouse Genome Informatics, Mammalian Phenotype annotations of single-gene genotypes

Genes whose perturbation gives this phenotype (2):
- Scd1 (stearoyl-Coenzyme A desaturase 1): Scd1<ab-Xyk>/Scd1<ab-Xyk> PMID:15278437
- Hr (Hr, lysine demethylase and nuclear receptor corepressor): Hr<rh-bmh>/Hr<rh-bmh> PMID:15010296

Further genes annotated to more specific terms (11):
- Aars1 (alanyl-tRNA synthetase 1)
- Acer1 (alkaline ceramidase 1)
- Bmp7 (bone morphogenetic protein 7)
- Ctsl (cathepsin L)
- Dsg4 (desmoglein 4)
- Gsdma3 (gasdermin A3)
- Herc3 (hect domain and RLD 3)
- Kdm7a (lysine (K)-specific demethylase 7A)
- Pex3 (peroxisomal biogenesis factor 3)
- Sgk3 (serum/glucocorticoid regulated kinase 3)
- Tmprss6 (transmembrane serine protease 6)

Phenotype: abnormal hair follicle outer root sheath morphology
any structural anomaly of the outermost layer of the hair follicle that merges proximally with the basal layer of the interfollicular epidermis and distally with the hair bulb
Identifier: MP:0010684
Synonyms: abnormal hair follicle epidermal root sheath morphology
Parent terms: is a abnormal hair follicle morphology
Child terms with annotated genes: disorganized outer root sheath cells (1); abnormal hair follicle bulge morphology (5); hair follicle outer root sheath hyperplasia (4); thin hair follicle outer root sheath (1); thick hair follicle outer root sheath (1)
